Newcastle disease virus (STRAIN LAS/46): curated Gene Ontology annotations
Source: UniProt-GOA
Evidence codes: ISS sequence or structural similarity

exo-alpha-sialidase activity (molecular function, GO:0004308)
- HN (Hemagglutinin-neuraminidase): enables, ISS

host cell plasma membrane (cellular component, GO:0020002)
- HN: located in, ISS

virion membrane (cellular component, GO:0055036)
- HN: located in, ISS
